Organism: Homo sapiens
Source: DSigDB
Evidence: PubChem bioassay activity

Targets (4):
- HTR2A (5-hydroxytryptamine receptor 2A)
- DRD1 (dopamine receptor D1): Potency 0.3981 uM
- HTR2C (5-hydroxytryptamine receptor 2C)
- HTR6 (5-hydroxytryptamine receptor 6)

Compound: loxapine
